Organism: Homo sapiens
Source: ChEA3 tissue library, liver
Content: genes co-expressed with the factor in samples of this tissue

Co-expressed genes (300):
EPCAM, CLDN18, SPINT1, CDS1, SMPDL3B, ESRP1, GULP1, CLDN4, PRSS16, C1orf116, ZNF761, ZNF165, GPR39, RPS9P1, ZNF468, LRRC1, MRPS6, ZNF816, RAB25, STX3, RALGPS1, PKIB, NEU1, HYOU1, ASRGL1,
INAVA, NSUN7, ZNF614, CDC42BPG, OCLN, LGALS3, GOLM1, TMEM51, GPR160, SYT6, B4GALT4, AFP, EPHX3, F2RL1, HNRNPA1P27, CCDC120, SPINT2, OVOL2, TSPAN13, CASK, FLRT3, PLEKHH1, UBE2Q2, TFCP2L1, PAK6,
UGT8, CLDN7, F11R, ANXA3, LRATD1, PARM1, MOSPD1, PRSS8, ARHGAP8, ZNF415, KRAS, PWWP3B, AK4, KDF1, ZNF702P, SLC44A3, ABHD11, SLC1A3, TMEM125, HEPH, KHDRBS2, GPR87, HSPA5, CTSV, HSP90B1,
ZNF613, FAM174B, MAP9, SPINK1, RAB15, GPC3, MIER3, DHX32, RP1-4G17.5, ZSCAN12P1, MAPK13, CXCL17, ZNF28, PDIA6, ZNF600, FAM219B, AC003682.17, TMC7, ZNF223, CCNJL, CDX2, SLC35A2, SLC7A6, PDIA4, SMIM10L2A,
RASSF6, S100A13, DDOST, CCDC183, CYMP, GGT3P, MAP3K9, NEDD4L, CD24, HS6ST2, CNKSR1, PLEKHG6, REEP1, ZNF204P, CTD-2331H12.5, PDIA3, MAL2, RP5-1187M17.10, CDH1, CNOT11, SLC9A7, MS4A18, BMP2, MARVELD3, GRHL3,
LNX1, GRIP2, AC078899.3, JUP, ARID3B, TJP3, STT3A, PTTG1IP, LAMA1, IGSF3, MCU, SYTL5, LL0XNC01-131B10.2, RPRM, DUSP13B, FYRD1, COL4A6, PKDCC, AP1M2, OSBPL2, ZNF211, COL4A5, SLC29A2, PGF, CRB3,
SLC25A36, PTPRR, HNRNPA1P64, CRYBG2, VN1R51P, TOP6BL, RBM11, ZG16, TMEM164, MLEC, CRELD1, RFPL3S, PSEN1, MAGED4B, NCBP2, PVR, RP11-420K14.1, RP11-1223D19.5, GRIP1, TMED7-TICAM2, PUDP, AC013268.3, VSTM5, PIP4K2C, DNAJB11,
DAGLA, MYO3A, MAGED1, TMEM41A, LGI4, ZNF550, TRPV6, ABHD17C, MACC1, IL37, ERMP1, MORF4L2, BSPRY, GFPT1, SLC35F2, DSC2, FUNDC1, IHH, ZNF432, RHBDF1, GDE1, GDF15, ZNF701, USP54, SLC44A3-AS1,
AC226119.4, SLC9A2, WDR77, MOB3B, CLDN6, ICA1, CYP4F25P, NDP, GUCY2C, IGF2BP2, FAM241B, CAPN14, CLEC18C, HCAR3, TNFRSF10C, TYRO3, CDC42EP2, DDR1, PRSS46P, LLGL2, TMBIM1, ZNF525, EIF2AK3, EIF2B2, C1orf210,
RFX6, H2AP, TMED9, RCBTB1, AK4P1, GDPD2, CXCL16, ZNF826P, FAM236A, B4GALT6, PRDX4, ERVMER34-1, FHIP1A, CNTN4, FNBP1L, HEXA, SLC9A6, TMEM50B, MANF, LIPH, TBC1D3K, CALR, CDC50B, ZNF649, GGTLC5P,
OTX2, HOOK3, GAS2L1P2, TRNP1, GALNT12, TMEM265, DEF8, TUFT1, APLP2, GALNT3, FAM220CP, ARHGEF16, NDNF, CFAP95, TRPV5, PRSS22, CMTM4, BNIP5, PRDX1, SACK1F, KLF5, TSPAN3, ANO9, SPTLC1, GSTP1,
DOCK3, HERPUD1, CYSRT1, LRRN1, STK39, CIMAP3, RUSC1, PDPK1, ZNF813, MIA-RAB4B, ZNF137P, ENTPD3, SCAMP2, SSXP10, RPTN, GPRIN2, PTPRM, CORO2A, FLRT2, RCC2P6, PPP2R3A, RHOBTB2, SLC25A24, OOSP2, RAB3D

Transcription factor: OVOL1 (ovo like transcriptional repressor 1)
